# PMC3842959-pone.0081437.s001.xls-T Vs N down-Unnamed 43

Organism: Homo sapiens
Source: Enrichr library Rummagene signatures
Set type: gene sets mined from supplementary tables of open-access papers
Resource: https://rummagene.com/

Labelled down (140):
- RAET1L (retinoic acid early transcript 1L)
- TMEM254 (transmembrane protein 254)
- WNT2 (Wnt family member 2)
- UBE3D (ubiquitin protein ligase E3D)
- STAU2 (staufen double-stranded RNA binding protein 2)
- HSD17B3 (hydroxysteroid 17-beta dehydrogenase 3)
- SYN2 (synapsin II)
- HOXC10 (homeobox C10)
- ANKRD6 (ankyrin repeat domain 6)
- WLS (Wnt ligand secretion mediator)
- PHOX2B (paired like homeobox 2B)
- TVP23C-CDRT4 (TVP23C-CDRT4 readthrough)
- ARAP2 (ArfGAP with RhoGAP domain, ankyrin repeat and PH domain 2)
- ASIC2 (acid sensing ion channel subunit 2)
- AQP7 (aquaporin 7)
- CPVL (carboxypeptidase vitellogenic like)
- ST3GAL1 (ST3 beta-galactoside alpha-2,3-sialyltransferase 1)
- BTBD17 (BTB domain containing 17)
- ADH1C (alcohol dehydrogenase 1C (class I), gamma polypeptide)
- SDF2 (stromal cell derived factor 2)
- FYTTD1 (forty-two-three domain containing 1)
- PLAC1 (placenta associated 1)
- CCDC169 (coiled-coil domain containing 169)
- HOXC4 (homeobox C4)
- ARRDC3 (arrestin domain containing 3)
- TBC1D30 (TBC1 domain family member 30)
- RERE (arginine-glutamic acid dipeptide repeats)
- ADH1B (alcohol dehydrogenase 1B (class I), beta polypeptide)
- UFD1 (ubiquitin recognition factor in ER associated degradation 1)
- NCOR1 (nuclear receptor corepressor 1)
- CDK11A (cyclin dependent kinase 11A)
- RUBCN (rubicon autophagy regulator)
- ATP5MC3 (ATP synthase membrane subunit c locus 3)
- TTYH2 (tweety family member 2)
- HMGA2 (high mobility group AT-hook 2)
- KLK6 (kallikrein related peptidase 6)
- HADHA (hydroxyacyl-CoA dehydrogenase trifunctional multienzyme complex subunit alpha)
- TMEM64 (transmembrane protein 64)
- DACT3 (dishevelled binding antagonist of beta catenin 3)
- ARFGEF1 (ARF guanine nucleotide exchange factor 1)
- RAET1E (retinoic acid early transcript 1E)
- SUV39H1 (SUV39H1 histone lysine methyltransferase)
- TOX (thymocyte selection associated high mobility group box)
- ACADM (acyl-CoA dehydrogenase medium chain)
- TVP23C (trans-golgi network vesicle protein 23 homolog C)
- KIF19 (kinesin family member 19)
- ANKRD27 (ankyrin repeat domain 27)
- MEF2C (myocyte enhancer factor 2C)
- LMBR1 (limb development membrane protein 1)
- FAM186B (family with sequence similarity 186 member B)
- EFCAB6 (EF-hand calcium binding domain 6)
- MCTP2 (multiple C2 and transmembrane domain containing 2)
- SPATA9 (spermatogenesis associated 9)
- LRRC27 (leucine rich repeat containing 27)
- SDC4 (syndecan 4)
- RPL38 (ribosomal protein L38)
- GREM2 (gremlin 2, DAN family BMP antagonist)
- OR1B1 (olfactory receptor family 1 subfamily B member 1)
- PREP (prolyl endopeptidase)
- SNAI3 (snail family transcriptional repressor 3)
- SAP30L (SAP30 like)
- FGF13 (fibroblast growth factor 13)
- PDSS2 (decaprenyl diphosphate synthase subunit 2)
- ADAMTS18 (ADAM metallopeptidase with thrombospondin type 1 motif 18)
- AQP7B (aquaporin 7B)
- ZNF32 (zinc finger protein 32)
- GUCY1A1 (guanylate cyclase 1 soluble subunit alpha 1)
- FRMPD4 (FERM and PDZ domain containing 4)
- FJX1 (four-jointed box kinase 1)
- MOB2 (MOB kinase activator 2)
- TECRL (trans-2,3-enoyl-CoA reductase like)
- ZNF496 (zinc finger protein 496)
- SMAD9 (SMAD family member 9)
- TIMM8A (translocase of inner mitochondrial membrane 8A)
- ULBP3 (UL16 binding protein 3)
- CCDC3 (coiled-coil domain containing 3)
- CCDC93 (CCC complex scaffolding subunit CCDC93)
- HOXA3 (homeobox A3)
- RAPGEF5 (Rap guanine nucleotide exchange factor 5)
- SLC35B2 (solute carrier family 35 member B2)
- CDC42BPA (CDC42 binding protein kinase alpha)
- ULBP1 (UL16 binding protein 1)
- BTG1 (BTG anti-proliferation factor 1)
- SLC22A4 (solute carrier family 22 member 4)
- AKAP7 (A-kinase anchoring protein 7)
- TRMT2B (tRNA methyltransferase 2B)
- OGFOD3 (2-oxoglutarate and iron dependent oxygenase domain containing 3)
- CCDC85A (coiled-coil domain containing 85A)
- CHTOP (chromatin target of PRMT1)
- RASSF6 (Ras association domain family member 6)
- ENTREP2 (endosomal transmembrane epsin interactor 2)
- SPTBN1 (spectrin beta, non-erythrocytic 1)
- CDC42BPB (CDC42 binding protein kinase beta)
- CCDC85C (coiled-coil domain containing 85C)
- RAET1G (retinoic acid early transcript 1G)
- AGTPBP1 (ATP/GTP binding carboxypeptidase 1)
- CDK11B (cyclin dependent kinase 11B)
- SPTLC1 (serine palmitoyltransferase long chain base subunit 1)
- ZNF182 (zinc finger protein 182)
- CPA6 (carboxypeptidase A6)
- NRDC (nardilysin convertase)
- ADRA1A (adrenoceptor alpha 1A)
- ADH1A (alcohol dehydrogenase 1A (class I), alpha polypeptide)
- IRF2 (interferon regulatory factor 2)
- PEX5L (peroxisomal biogenesis factor 5 like)
- RFTN1 (raftlin, lipid raft linker 1)
- LRRN2 (leucine rich repeat neuronal 2)
- BMP7 (bone morphogenetic protein 7)
- CCDC169-SOHLH2 (CCDC169-SOHLH2 readthrough)
- KANSL1L (KAT8 regulatory NSL complex subunit 1 like)
- TVP23B (trans-golgi network vesicle protein 23 homolog B)
- SOHLH2 (spermatogenesis and oogenesis specific basic helix-loop-helix 2)
- LMX1A (LIM homeobox transcription factor 1 alpha)
- MBD5 (methyl-CpG binding domain protein 5)
- GPRC5C (G protein-coupled receptor class C group 5 member C)
- HOXC9 (homeobox C9)
- TTC21B (tetratricopeptide repeat domain 21B)
- GPR142 (G protein-coupled receptor 142)
- PLCL1 (phospholipase C like 1 (inactive))
- AQP7P3 (aquaporin 7 pseudogene 3)
- SGCA (sarcoglycan alpha)
- IL17RA (interleukin 17 receptor A)
- EPC1 (enhancer of polycomb 1)
- GALNT10 (polypeptide N-acetylgalactosaminyltransferase 10)
- CSE1L (chromosome segregation 1 like)
- PPP1R18 (protein phosphatase 1 regulatory subunit 18)
- DYNLRB1 (dynein light chain roadblock-type 1)
- FMNL2 (formin like 2)
- ANKRD10 (ankyrin repeat domain 10)
- HLF (HLF transcription factor, PAR bZIP family member)
- IPO11 (importin 11)
- BMPER (BMP binding endothelial regulator)
- OR10T2 (olfactory receptor family 10 subfamily T member 2)
- DNAI2 (dynein axonemal intermediate chain 2)
- ULBP2 (UL16 binding protein 2)
- ZNF768 (zinc finger protein 768)
- HOXC6 (homeobox C6)
- RIC3 (RIC3 acetylcholine receptor chaperone)
- MSI2 (musashi RNA binding protein 2)
- SCRN1 (secernin 1)

Study: PMC3842959
